Organism: Homo sapiens
Source: Probes & Drugs

Targets (7):
- GRIN3A (glutamate ionotropic receptor NMDA type subunit 3A): biochemical pActivity 5.18
- GRIN3B (glutamate ionotropic receptor NMDA type subunit 3B): biochemical pActivity 5.18
- GRIN2C (glutamate ionotropic receptor NMDA type subunit 2C): biochemical pActivity 5.18
- GRIN2D (glutamate ionotropic receptor NMDA type subunit 2D): biochemical pActivity 5.18
- GRIN2B (glutamate ionotropic receptor NMDA type subunit 2B): biochemical pActivity 5.18
- GRIN1 (glutamate ionotropic receptor NMDA type subunit 1): biochemical pActivity 5.18
- GRIN2A (glutamate ionotropic receptor NMDA type subunit 2A): biochemical pActivity 5.18

Compound: DB818 (dihydrochloride)
